Organism: Macaca mulatta
Source: Gene Ontology annotations
Aspect: molecular function
Evidence codes: IBA biological aspect of ancestor; IEA electronic annotation

Genes annotated directly (1):
- FASN: enables, IEA; IBA

GO term: fatty acid synthase activity
Catalysis of the reaction: acetyl-CoA + n malonyl-CoA + 2n NADPH + 2n H+ = long-chain fatty acid + n+1 CoA + n CO2 + 2n NADP+.
Identifier: GO:0004312
Synonyms: fatty-acid synthase activity
Parent terms: is a acyltransferase activity, transferring groups other than amino-acyl groups
